Organism: Homo sapiens
Source: Enrichr library BioPlex 2017
Set type: proteins that physically interact with the named protein or belong to its complex
Resource: http://bioplex.hms.harvard.edu/

Genes (11):
CCDC183, DKK3, LRRCC1, LTBR, LZTS2, MRPL12, NXF2, SIRT6, SLC25A41, TEX264, TSSK1B

Set: AZI1
